Gene set: FOXRED1
Species: Homo sapiens
Database: Enrichr library BioPlex 2017
Set type: proteins that physically interact with the named protein or belong to its complex
Resource: http://bioplex.hms.harvard.edu/

Genes (16):
RTN4IP1 LONP1 CLPP HSPD1 HSPA2 MTIF2 CPS1 MINPP1 SUGCT CLPX HSPA8 COPRS NDUFAF7 NARS2 HCFC1 MCCC1
